Organism: Mus musculus
Source: miEAA, GO Annotations indirect mature

microRNAs (2):
- mmu-miR-181a-5p
- mmu-miR-26a-5p

microRNA set: polydeoxyribonucleotide 5'-hydroxyl-kinase activity (GO:0046404)
